# mitochondrial respiratory chain complex I assembly

Organism: Dictyostelium discoideum
Source: Gene Ontology annotations
Aspect: biological process
Evidence codes: IBA biological aspect of ancestor; IEA electronic annotation; IMP mutant phenotype

The aggregation, arrangement and bonding together of a set of components to form mitochondrial respiratory chain complex I.

Genes annotated directly (4):
- DDB_G0292722 (hypothetical protein): involved in, IEA; IBA
- midA (DUF185 family protein): acts upstream of or within, IMP PMID:20406883 | involved in, IBA
- DDB_G0287769 (hypothetical protein): acts upstream of or within, IMP PMID:23536703 | involved in, IBA; IEA
- DDB_G0290599 (hypothetical protein): involved in, IEA; IBA

Genes annotated directly: involved in, IBA (5):
DDB_G0275973, DDB_G0291852, DDB_G0293480, ndufs4, nubpl

Identifier: GO:0032981
Synonyms: mitochondrial complex I assembly; mitochondrial NADH dehydrogenase complex (ubiquinone) assembly
Parent terms: is a NADH dehydrogenase complex assembly; is a mitochondrial respiratory chain complex assembly
